Organism: Rattus norvegicus
Source: Alliance of Genome Resources disease annotations
Evidence codes: IEA electronic annotation

Associated genes (1):
- Stk11 (serine/threonine kinase 11): implicated via orthology, IEA based on STK11 (Hsa)

Disease: cervical mucinous adenocarcinoma
A cervical adenocarcinoma that derives from mucin producing epithelial cells.
Identifier: DOID:3701
Parent terms: is a mucinous adenocarcinoma; is a cervical adenocarcinoma
